Organism: Homo sapiens
Source: miEAA, miRTarBase mature

microRNAs (6):
hsa-miR-125b-5p, hsa-miR-181d-5p, hsa-miR-181b-5p, hsa-let-7b-5p, hsa-miR-615-3p, hsa-miR-26b-5p

microRNA set: NRDC
